# microtubule organizing center organization (GO:0031023)

Organism: Mus musculus
Source: miEAA, GO Annotations indirect mature

microRNAs (20):
- mmu-miR-136-5p
- mmu-miR-149-5p
- mmu-miR-155-5p
- mmu-miR-15a-5p
- mmu-miR-181a-5p
- mmu-miR-190a-5p
- mmu-miR-200a-3p
- mmu-miR-200b-3p
- mmu-miR-205-5p
- mmu-miR-223-3p
- mmu-miR-26a-5p
- mmu-miR-301b-3p
- mmu-miR-377-3p
- mmu-miR-425-5p
- mmu-miR-466a-3p
- mmu-miR-466d-3p
- mmu-miR-541-5p
- mmu-miR-677-5p
- mmu-miR-7b-5p
- mmu-miR-9-5p
